Cell type: Stem cell, Biliary tract, Biliary tract cancer
Species: Homo sapiens
Database: CellMarker 2.0
Cell Ontology: CL:0000034
Papers: CD133 has been consistently reported to be a marker of chemo‐resistant cancer cell, which are enriched after treatment,. Hepatology (Baltimore, Md.) 2019 (PMID 31879968)
Tissue: Biliary tract
Condition: Biliary tract cancer

Marker genes (3):
- SOX2 (SRY-box transcription factor 2): experiment (PMID 31879968)
- NANOG (Nanog homeobox): experiment (PMID 31879968)
- LGR5 (leucine rich repeat containing G protein-coupled receptor 5): experiment (PMID 31879968)
